Set: ERBB2 human kinase ARCHS4 coexpression
Species: Homo sapiens
Database: Enrichr library ARCHS4 Kinases Coexp
Set type: genes whose expression correlates most with the named gene across public RNA-seq samples
Resource: http://amp.pharm.mssm.edu/archs4

Genes (299):
DAB2IP, EPHA1, SERINC2, FLNB, PTPRU, CLDN3, CDC42BPB, CDC42BPG, ESRP2, FXYD3, SEMA3F, AP1M2, TRPV6, JPT2, BCAR1, EDN2, TEAD2, MYO1C, SLC39A1, MGAT4B, TJP2, RAD21, KLK5, INHBB, TRIM28,
EIF4G1, PAK4, CBLC, GSDMB, CBX2, PPP1R37, IRF6, MYEOV, RCC2, ARHGEF16, SUSD2, PRR15L, ELF3, CASC3, B3GNT3, MSL1, TRIP13, VGLL1, HID1, SCAF1, BRD9, LAMA5, ERBB3, KIAA1671, KRT81,
TMEM125, CGN, PTGES, TRIM41, SLC25A10, SCGB2A2, GANAB, DSG2, INAVA, TRAF7, PROM2, AGRN, SLC20A2, MROH6, SDC1, PPP1R1B, PLCB3, CRABP2, OBSL1, KLHDC7A, LASP1, MYH14, PLEKHA7, EXT1, YAP1,
POR, MIEN1, INF2, GNA11, EPS8L1, RRBP1, LAD1, GOLM1, JUP, NR2F6, BCL9L, MGST1, ACTN4, BAIAP2L1, MYO5B, TFAP2C, CLPTM1L, PPP1R16A, KRT23, POU5F1, VWA1, SSH3, RARG, TMEM184A, SNX33,
ITGB5, MUCL1, PRSS22, CACNG6, GSDMC, ESRP1, STARD3, KRT18, SAPCD2, ID1, GLYATL2, FGFR4, CNOT12, XBP1, SPDEF, PODXL, PLXNB2, BAMBI, ANO1, LARGE2, PTPA, F11R, CORO1B, SEC16A, IQGAP3,
SPINT2, KRT8P43, ARHGEF34P, PLXNB1, EPCAM, EPHB4, ATP2C2, SOX13, CCND1, CDK16, UBA1, TEAD3, SCGB1D2, MMP15, GRHL1, CLDN4, ADAMTS15, SACK1H, KRT19, KLK6, APH1A, FUT3, AGR3, SCGB2A1, SLC39A7,
SREBF1, MGP, MED24, TRAF4, TMEM54, ATP8B1, LIN28A, CAPN1, CDC42EP1, SMARCD2, INTS1, GALNT6, DDR1, UGT1A6, KLF5, EIF3H, ARHGEF5, CBS, HSPB1, EZR, NECTIN4, AC234582.1, ITPR3, PCNX3, CEP72,
RBM47, CYP2S1, TMEM123, LLGL2, RAB25, BCAM, PRR15, SCRIB, SPINT1, CEP170B, PSMD3, NHSL3, LZTS2, ZSCAN10, MISP, EPS8L2, KCNS3, PRSS8, LSR, LRATD2, CNNM4, TBC1D16, LGALS3BP, RARRES1, RAD23B,
TJP3, ASS1, PLEKHA6, CD24, ZBTB45P2, ORMDL3, CELSR1, GRHL2, ST14, TSPAN15, PGAP3, GALNT3, SEPHS1, SCNN1A, SHROOM3, STK35, CLDN23, CANT1, LRP5, NECTIN2, SLC12A7, MAB21L4, MLPH, CLUH, RAB17,
MUC20, NACC1, VTCN1, CASZ1, HDGF, CAPNS1, CDS1, PSMB3, BICDL2, RIPK4, PPP1R13L, FOXA1, PIP, VRTN, RNPEP, CDC6, HOXC13, CLDN7, C6orf132, GIPC1, RHBDF1, MLEC, ADAM15, MAL2, PKP3,
FASN, TMEM132A, NECTIN1, SPINK8, TENT5B, PTK7, RHPN2, KRT7, IRX2-DT, RHOV, WWC1, EVPL, TACSTD2, LURAP1L, CTNNA1, MUC1, SMG5, CDH1, SHROOM1, N4BP3, CAMSAP3, CDH3, DAG1, THEM6, KRT8P18,
ALDH3B2, CYP4Z1, PTPRK, PMEPA1, STEAP4, CTNND1, CLDN1, RBPMS, ALS2CL, MST1R, KCNK5, TINAGL1, EPN3, ELMO3, PCDH1, KRT15, ERMP1, PTPRF, SLC2A4RG, LAPTM4B, NIBAN2, CRACR2B, CRB3, CYB561
